Disease: dilated cardiomyopathy-hypergonadotropic hypogonadism syndrome
Species: Homo sapiens
Database: Rat Genome Database disease ontology annotations
Description: A syndrome characterized by dilated cardiomyopathy and hypergonadotropic hypogonadism that has material basis in heterozygous mutation in the LMNA gene on chromosome 1q22.
Identifier: DOID:0111584
Synonyms: cardiogenital syndrome; cardiomyopathy with primary testicular failure; congestive cardiomyopathy-hypergonadotropic hypogonadism syndrome; congestive cardiomyopathy with hypergonadotropic hypogonadism; congestive or dilated cardiomyopathy with hypergonadotropic hypogonadism; dilated cardiomyopathy with hypergonadotropic hypogonadism
Parent terms: is a autosomal dominant disease; is a dilated cardiomyopathy; is a gonadal dysgenesis; is a syndrome; is a Laminopathies
Evidence codes: IAGP association of genotype and phenotype

Genes annotated directly (1):
- LMNA (lamin A/C): IAGP from ClinVar; IAGP from OMIM; IAGP from ClinVar PMID:10080180; 20 more
